Organism: Rattus norvegicus
Source: Gene Ontology annotations
Aspect: biological process
Evidence codes: IMP mutant phenotype; ISO sequence orthology

Genes annotated directly (4):
- Cmtm7 (CKLF-like MARVEL transmembrane domain containing 7): acts upstream of or within, ISO
- Dpp4 (dipeptidylpeptidase 4): involved in, IMP PMID:19327106
- Nfatc1 (nuclear factor of activated T-cells 1): acts upstream of or within, ISO
- Plcl2 (phospholipase C-like 2): acts upstream of or within, ISO

GO term: B-1a B cell differentiation
The process in which B cells acquire the specialized features of B-1a B cells. B-1a B cells are B-1 cells that express CD5 and arise from fetal liver precursors.
Identifier: GO:0002337
Synonyms: B-1a B lymphocyte differentiation; B-1a B-cell differentiation; B-1a B-lymphocyte differentiation
Parent terms: is a B-1 B cell differentiation
